# Stem cell, Nerve

Organism: Mus musculus
Source: CellMarker 2.0
Tissue: Nerve
Condition: normal

Marker genes (2):
- Nes (nestin): experiment (PMID 32188700)
- Sox2 (SRY (sex determining region Y)-box 2): experiment (PMID 32188700)

Cell Ontology: CL:0000034
Papers: Time course regulatory analysis based on paired expression and chromatin accessibility data. Genome research 2020 (PMID 32188700)
